angiogenesis (GO:0001525)
Homo sapiens, miEAA, GO Annotations indirect mature

microRNAs (1345):
hsa-miR-5683, hsa-miR-6820-3p, hsa-miR-6767-3p, hsa-miR-6883-5p, hsa-miR-8077, hsa-miR-6744-5p, hsa-miR-216a-5p, hsa-miR-125b-1-3p, hsa-miR-6134, hsa-miR-23a-5p, hsa-miR-424-5p, hsa-miR-181d-5p, hsa-miR-101-3p, hsa-miR-6499-3p, hsa-miR-4688, hsa-miR-548aa, hsa-let-7a-5p, hsa-miR-143-5p, hsa-miR-29a-5p, hsa-miR-1293, hsa-miR-548c-3p, hsa-miR-548d-3p, hsa-miR-4524a-5p, hsa-miR-4526, hsa-miR-6501-5p,
hsa-miR-2467-5p, hsa-miR-3064-3p, hsa-miR-885-5p, hsa-miR-4710, hsa-miR-6780a-5p, hsa-miR-23b-5p, hsa-miR-7151-5p, hsa-miR-548az-5p, hsa-miR-6081, hsa-miR-1910-3p, hsa-miR-30b-3p, hsa-miR-718, hsa-miR-616-5p, hsa-miR-6760-5p, hsa-miR-195-3p, hsa-miR-6775-3p, hsa-miR-135b-5p, hsa-miR-32-5p, hsa-miR-6858-3p, hsa-miR-564, hsa-miR-3118, hsa-miR-4529-3p, hsa-miR-548l, hsa-miR-4789-5p, hsa-miR-548as-3p,
hsa-miR-598-5p, hsa-miR-500b-5p, hsa-miR-484, hsa-miR-6721-5p, hsa-miR-203a-5p, hsa-miR-1468-5p, hsa-miR-208a-5p, hsa-miR-518a-5p, hsa-miR-6838-3p, hsa-miR-3941, hsa-miR-107, hsa-miR-3153, hsa-miR-4742-3p, hsa-miR-3692-5p, hsa-miR-577, hsa-miR-655-3p, hsa-miR-4693-5p, hsa-miR-30d-3p, hsa-miR-513a-5p, hsa-miR-4252, hsa-miR-4514, hsa-miR-935, hsa-miR-1277-5p, hsa-miR-205-3p, hsa-miR-4653-5p,
hsa-miR-548ai, hsa-miR-6818-5p, hsa-miR-3198, hsa-miR-6822-5p, hsa-let-7c-5p, hsa-miR-5196-5p, hsa-miR-5681b, hsa-miR-3171, hsa-miR-6758-5p, hsa-miR-4686, hsa-miR-3157-3p, hsa-miR-3665, hsa-miR-1249-5p, hsa-miR-567, hsa-miR-1245b-5p, hsa-miR-622, hsa-miR-6770-5p, hsa-miR-30a-3p, hsa-miR-4324, hsa-miR-4721, hsa-miR-6838-5p, hsa-miR-200b-5p, hsa-miR-877-3p, hsa-miR-1307-3p, hsa-miR-140-3p,
hsa-miR-140-5p, hsa-miR-376b-3p, hsa-miR-6745, hsa-miR-361-5p, hsa-miR-4785, hsa-miR-6733-5p, hsa-miR-7848-3p, hsa-miR-3188, hsa-miR-887-5p, hsa-miR-5685, hsa-miR-486-5p, hsa-miR-6785-5p, hsa-miR-4755-5p, hsa-miR-2114-3p, hsa-miR-629-5p, hsa-miR-374a-5p, hsa-miR-4726-3p, hsa-miR-4803, hsa-miR-519d-5p, hsa-miR-4316, hsa-miR-6716-5p, hsa-miR-532-3p, hsa-miR-6507-3p, hsa-miR-5088-3p, hsa-miR-216a-3p,
hsa-miR-4474-5p, hsa-miR-149-3p, hsa-miR-527, hsa-miR-15a-5p, hsa-miR-4429, hsa-miR-6512-3p, hsa-miR-4776-3p, hsa-miR-504-5p, hsa-miR-449c-3p, hsa-miR-3185, hsa-miR-607, hsa-miR-4287, hsa-miR-4763-3p, hsa-miR-6768-5p, hsa-miR-3130-3p, hsa-miR-637, hsa-miR-5590-3p, hsa-miR-1303, hsa-miR-4446-5p, hsa-miR-8076, hsa-miR-4536-5p, hsa-miR-1260b, hsa-miR-152-5p, hsa-miR-892a, hsa-miR-1264,
hsa-miR-518c-5p, hsa-miR-548ah-5p, hsa-miR-30c-2-3p, hsa-miR-93-3p, hsa-miR-1343-5p, hsa-miR-4789-3p, hsa-miR-133a-5p, hsa-miR-6735-5p, hsa-miR-454-5p, hsa-miR-3924, hsa-miR-3925-3p, hsa-miR-5008-3p, hsa-miR-3143, hsa-miR-6765-3p, hsa-miR-548j-3p, hsa-miR-578, hsa-miR-1914-3p, hsa-miR-6880-5p, hsa-miR-4668-3p, hsa-let-7f-5p, hsa-miR-7110-3p, hsa-miR-885-3p, hsa-miR-4537, hsa-miR-6132, hsa-miR-329-3p,
hsa-miR-7155-3p, hsa-miR-499b-3p, hsa-miR-4495, hsa-miR-545-3p, hsa-miR-7152-5p, hsa-miR-3662, hsa-miR-4284, hsa-miR-4651, hsa-miR-1295b-5p, hsa-miR-4722-5p, hsa-miR-5007-3p, hsa-miR-4743-5p, hsa-miR-196a-5p, hsa-miR-6884-5p, hsa-miR-6825-5p, hsa-miR-499a-3p, hsa-miR-8066, hsa-miR-142-5p, hsa-miR-6867-5p, hsa-miR-3913-5p, hsa-miR-631, hsa-miR-3192-5p, hsa-miR-487a-5p, hsa-miR-6844, hsa-miR-873-3p,
hsa-miR-99a-5p, hsa-miR-128-3p, hsa-miR-4428, hsa-miR-363-5p, hsa-miR-5584-5p, hsa-miR-335-3p, hsa-miR-155-5p, hsa-miR-942-5p, hsa-miR-4732-3p, hsa-miR-19b-3p, hsa-miR-4311, hsa-miR-16-1-3p, hsa-miR-148a-3p, hsa-miR-362-3p, hsa-miR-4296, hsa-miR-4736, hsa-miR-6129, hsa-miR-1343-3p, hsa-miR-455-5p, hsa-miR-4436b-3p, hsa-miR-3620-5p, hsa-miR-4682, hsa-miR-4295, hsa-miR-6746-5p, hsa-miR-450a-2-3p,
hsa-miR-345-5p, hsa-miR-4768-5p, hsa-miR-6829-5p, hsa-miR-6765-5p, hsa-miR-4684-5p, hsa-miR-5692a, hsa-miR-548at-3p, hsa-miR-497-5p, hsa-miR-139-5p, hsa-miR-4659b-3p, hsa-miR-181a-5p, hsa-miR-4735-3p, hsa-miR-98-5p, hsa-miR-504-3p, hsa-miR-548an, hsa-miR-320c, hsa-miR-7111-5p, hsa-miR-6797-5p, hsa-miR-6783-3p, hsa-miR-510-3p, hsa-miR-6764-3p, hsa-miR-4481, hsa-miR-1827, hsa-miR-6732-5p, hsa-miR-6894-5p,
hsa-miR-210-3p, hsa-miR-1184, hsa-miR-548ap-3p, hsa-miR-6715b-5p, hsa-miR-302b-3p, hsa-miR-1180-3p, hsa-miR-1281, hsa-miR-6511b-5p, hsa-miR-5004-5p, hsa-miR-532-5p, hsa-miR-7111-3p, hsa-miR-6506-5p, hsa-miR-345-3p, hsa-miR-625-3p, hsa-miR-3686, hsa-miR-4330, hsa-miR-3184-3p, hsa-miR-1255b-5p, hsa-miR-485-3p, hsa-miR-5001-5p, hsa-miR-4534, hsa-miR-487b-5p, hsa-miR-7106-3p, hsa-miR-3156-3p, hsa-miR-8055,
hsa-miR-1277-3p, hsa-miR-1285-5p, hsa-miR-493-5p, hsa-miR-4498, hsa-miR-188-3p, hsa-miR-6895-3p, hsa-miR-8065, hsa-miR-367-3p, hsa-miR-6809-5p, hsa-miR-6083, hsa-miR-5692b, hsa-miR-5000-5p, hsa-miR-370-5p, hsa-miR-302b-5p, hsa-miR-19b-1-5p, hsa-miR-4302, hsa-miR-92b-3p, hsa-miR-378g, hsa-miR-6771-3p, hsa-miR-520d-5p, hsa-miR-7109-3p, hsa-miR-410-3p, hsa-miR-4258, hsa-miR-4725-3p, hsa-miR-664b-3p,
hsa-miR-4701-3p, hsa-miR-377-3p, hsa-let-7b-5p, hsa-miR-7845-5p, hsa-miR-3622b-3p, hsa-miR-1238-5p, hsa-miR-6862-3p, hsa-miR-4496, hsa-miR-5585-5p, hsa-miR-340-5p, hsa-miR-490-3p, hsa-miR-8085, hsa-miR-6871-3p, hsa-miR-4727-5p, hsa-miR-506-3p, hsa-miR-6130, hsa-miR-138-5p, hsa-miR-125a-5p, hsa-miR-423-5p, hsa-miR-514a-3p, hsa-miR-342-3p, hsa-miR-487a-3p, hsa-miR-6751-5p, hsa-miR-335-5p, hsa-miR-4751,
hsa-miR-18b-5p, hsa-miR-5586-3p, hsa-miR-196b-5p, hsa-miR-877-5p, hsa-miR-3202, hsa-miR-1185-2-3p, hsa-miR-4531, hsa-miR-4747-5p, hsa-miR-3674, hsa-miR-548z, hsa-miR-6729-5p, hsa-miR-3191-3p, hsa-miR-3065-3p, hsa-miR-548t-3p, hsa-miR-374c-5p, hsa-miR-1247-3p, hsa-miR-130b-3p, hsa-miR-449a, hsa-miR-24-3p, hsa-miR-485-5p, hsa-miR-1914-5p, hsa-miR-302e, hsa-miR-4476, hsa-miR-331-3p, hsa-miR-4433a-3p,
hsa-miR-330-5p, hsa-miR-6864-3p, hsa-miR-5693, hsa-miR-6074, hsa-miR-6824-3p, hsa-miR-568, hsa-miR-6877-5p, hsa-miR-221-3p, hsa-miR-1297, hsa-miR-4704-3p, hsa-miR-6780a-3p, hsa-miR-92a-3p, hsa-miR-369-3p, hsa-miR-10a-3p, hsa-miR-4319, hsa-miR-619-5p, hsa-miR-615-3p, hsa-miR-4716-3p, hsa-miR-561-3p, hsa-miR-499b-5p, hsa-miR-514b-3p, hsa-miR-4640-5p, hsa-miR-150-5p, hsa-miR-106b-5p, hsa-miR-3184-5p,
hsa-let-7c-3p, hsa-miR-4762-3p, hsa-miR-4510, hsa-miR-6086, hsa-miR-6807-5p, hsa-miR-8062, hsa-miR-5089-5p, hsa-miR-6720-5p, hsa-miR-3167, hsa-miR-6756-5p, hsa-miR-8079, hsa-miR-4423-5p, hsa-miR-5006-3p, hsa-miR-1302, hsa-miR-6793-5p, hsa-miR-3145-5p, hsa-miR-6752-3p, hsa-miR-3927-3p, hsa-miR-3119, hsa-miR-153-5p, hsa-miR-548am-3p, hsa-miR-4690-5p, hsa-miR-6073, hsa-miR-603, hsa-miR-4538,
hsa-miR-891a-3p, hsa-miR-450b-5p, hsa-miR-216b-5p, hsa-miR-6124, hsa-miR-376a-3p, hsa-miR-660-3p, hsa-miR-6808-3p, hsa-miR-539-3p, hsa-miR-520c-3p, hsa-miR-646, hsa-miR-1203, hsa-miR-1225-3p, hsa-miR-6823-3p, hsa-miR-6732-3p, hsa-miR-373-5p, hsa-miR-4694-3p, hsa-miR-383-5p, hsa-miR-6875-3p, hsa-miR-202-5p, hsa-miR-3160-3p, hsa-miR-611, hsa-miR-4676-5p, hsa-miR-198, hsa-miR-519a-5p, hsa-miR-4726-5p,
hsa-miR-5003-3p, hsa-miR-657, hsa-miR-376b-5p, hsa-miR-4524a-3p, hsa-miR-5186, hsa-miR-3927-5p, hsa-miR-543, hsa-miR-6870-5p, hsa-miR-6868-3p, hsa-miR-6742-3p, hsa-miR-4251, hsa-miR-3652, hsa-miR-4731-5p, hsa-miR-4455, hsa-miR-548aq-3p, hsa-miR-5689, hsa-miR-3677-5p, hsa-miR-7977, hsa-miR-6749-3p, hsa-miR-1290, hsa-miR-192-3p, hsa-miR-548ay-3p, hsa-miR-6847-5p, hsa-miR-338-3p, hsa-miR-1912-3p,
hsa-miR-101-5p, hsa-miR-6809-3p, hsa-miR-519c-3p, hsa-miR-6715b-3p, hsa-miR-6740-3p, hsa-miR-518f-5p, hsa-miR-9500, hsa-miR-130b-5p, hsa-miR-17-3p, hsa-miR-4497, hsa-miR-3978, hsa-miR-506-5p, hsa-miR-4652-5p, hsa-miR-4677-3p, hsa-miR-550b-2-5p, hsa-miR-5588-3p, hsa-miR-30a-5p, hsa-miR-6892-3p, hsa-miR-3658, hsa-miR-30c-5p, hsa-miR-6769a-5p, hsa-miR-4515, hsa-miR-4649-5p, hsa-miR-23a-3p, hsa-miR-574-3p,
hsa-miR-7974, hsa-miR-4645-3p, hsa-miR-6848-5p, hsa-miR-2467-3p, hsa-miR-525-5p, hsa-miR-5189-5p, hsa-miR-4478, hsa-miR-3135b, hsa-miR-4313, hsa-miR-6739-3p, hsa-miR-6133, hsa-miR-4524b-3p, hsa-miR-876-3p, hsa-miR-3132, hsa-miR-1468-3p, hsa-miR-3127-3p, hsa-miR-574-5p, hsa-miR-548aj-5p, hsa-miR-939-3p, hsa-miR-323a-5p, hsa-miR-134-5p, hsa-miR-1266-3p, hsa-miR-466, hsa-miR-6792-5p, hsa-miR-593-3p,
hsa-miR-670-5p, hsa-miR-5703, hsa-miR-196a-3p, hsa-miR-6856-3p, hsa-miR-523-5p, hsa-miR-6806-3p, hsa-miR-6856-5p, hsa-miR-521, hsa-miR-27a-3p, hsa-miR-3664-3p, hsa-miR-128-2-5p, hsa-miR-4426, hsa-miR-4758-5p, hsa-miR-518d-5p, hsa-miR-3150a-3p, hsa-miR-181c-5p, hsa-miR-224-3p, hsa-miR-4656, hsa-miR-3151-3p, hsa-miR-339-3p, hsa-miR-7853-5p, hsa-miR-296-3p, hsa-miR-129-2-3p, hsa-miR-507, hsa-miR-5571-3p,
hsa-miR-1252-3p, hsa-miR-3159, hsa-miR-6873-5p, hsa-miR-98-3p, hsa-miR-155-3p, hsa-miR-7157-5p, hsa-miR-762, hsa-miR-183-3p, hsa-miR-1255a, hsa-miR-648, hsa-miR-4728-5p, hsa-miR-5194, hsa-miR-6803-5p, hsa-miR-193a-3p, hsa-miR-1224-3p, hsa-miR-30b-5p, hsa-miR-4521, hsa-miR-9-5p, hsa-miR-30d-5p, hsa-miR-570-5p, hsa-miR-3613-3p, hsa-miR-4520-2-3p, hsa-miR-557, hsa-miR-6842-5p, hsa-miR-4632-5p,
hsa-miR-18a-3p, hsa-miR-6727-3p, hsa-miR-6839-5p, hsa-miR-503-5p, hsa-miR-1200, hsa-miR-520a-5p, hsa-miR-548ba, hsa-miR-6794-3p, hsa-miR-29b-3p, hsa-miR-675-5p, hsa-miR-197-3p, hsa-miR-454-3p, hsa-miR-7110-5p, hsa-miR-362-5p, hsa-miR-524-5p, hsa-miR-3125, hsa-miR-6826-3p, hsa-miR-1244, hsa-miR-526a-5p, hsa-miR-518e-5p, hsa-miR-1236-5p, hsa-miR-608, hsa-miR-3121-3p, hsa-miR-629-3p, hsa-miR-520g-3p,
hsa-miR-4326, hsa-miR-767-5p, hsa-miR-4647, hsa-miR-548ae-3p, hsa-miR-129-1-3p, hsa-miR-4708-3p, hsa-miR-548ag, hsa-miR-9-3p, hsa-miR-4479, hsa-miR-548t-5p, hsa-miR-3126-5p, hsa-miR-3122, hsa-miR-95-5p, hsa-miR-3923, hsa-miR-6513-5p, hsa-miR-1208, hsa-miR-4477a, hsa-miR-3689d, hsa-miR-4318, hsa-miR-4310, hsa-miR-4752, hsa-miR-6738-5p, hsa-miR-551b-5p, hsa-miR-6830-5p, hsa-miR-3977,
hsa-miR-4715-3p, hsa-miR-519d-3p, hsa-miR-205-5p, hsa-miR-3714, hsa-miR-409-3p, hsa-miR-412-3p, hsa-miR-4443, hsa-miR-4486, hsa-miR-4753-3p, hsa-miR-324-3p, hsa-miR-1182, hsa-miR-4755-3p, hsa-miR-6881-3p, hsa-miR-4309, hsa-miR-6750-5p, hsa-miR-519c-5p, hsa-miR-548bb-3p, hsa-miR-431-5p, hsa-miR-6865-3p, hsa-miR-4294, hsa-miR-151a-5p, hsa-miR-3191-5p, hsa-miR-561-5p, hsa-miR-6843-3p, hsa-miR-552-3p,
hsa-miR-651-3p, hsa-miR-6505-5p, hsa-miR-520e-3p, hsa-miR-6731-5p, hsa-miR-520g-5p, hsa-miR-1224-5p, hsa-miR-5582-5p, hsa-miR-3158-3p, hsa-miR-154-3p, hsa-miR-4306, hsa-miR-4779, hsa-miR-1253, hsa-miR-134-3p, hsa-miR-296-5p, hsa-miR-132-3p, hsa-miR-146a-5p, hsa-miR-3199, hsa-miR-5091, hsa-miR-383-3p, hsa-miR-4773, hsa-miR-8052, hsa-miR-6757-3p, hsa-miR-4670-3p, hsa-miR-125b-5p, hsa-miR-4480,
hsa-let-7a-2-3p, hsa-miR-6812-3p, hsa-miR-5088-5p, hsa-miR-7-1-3p, hsa-miR-204-3p, hsa-miR-6070, hsa-miR-4448, hsa-miR-6829-3p, hsa-miR-638, hsa-miR-873-5p, hsa-miR-6771-5p, hsa-miR-6801-3p, hsa-miR-135a-5p, hsa-miR-5702, hsa-miR-223-5p, hsa-miR-6808-5p, hsa-miR-128-1-5p, hsa-miR-6890-3p, hsa-miR-7156-3p, hsa-miR-127-3p, hsa-miR-5009-3p, hsa-miR-4650-3p, hsa-miR-744-5p, hsa-miR-6832-3p, hsa-miR-4483,
hsa-miR-4445-3p, hsa-miR-99b-3p, hsa-miR-4690-3p, hsa-miR-3123, hsa-miR-4267, hsa-miR-6815-3p, hsa-miR-544b, hsa-miR-4793-3p, hsa-miR-6728-5p, hsa-miR-4452, hsa-miR-1257, hsa-miR-3650, hsa-miR-6794-5p, hsa-miR-4661-3p, hsa-miR-4775, hsa-miR-4503, hsa-miR-7113-3p, hsa-miR-4662a-5p, hsa-miR-99b-5p, hsa-miR-1183, hsa-miR-620, hsa-miR-3689c, hsa-miR-373-3p, hsa-miR-650, hsa-miR-1179,
hsa-miR-605-5p, hsa-miR-15b-3p, hsa-miR-200a-5p, hsa-miR-3663-5p, hsa-miR-20a-5p, hsa-miR-5011-5p, hsa-miR-3918, hsa-miR-4713-3p, hsa-miR-4719, hsa-miR-579-3p, hsa-miR-3972, hsa-miR-143-3p, hsa-miR-4265, hsa-miR-1322, hsa-miR-3620-3p, hsa-miR-548x-5p, hsa-miR-4453, hsa-miR-190a-3p, hsa-miR-450b-3p, hsa-miR-4644, hsa-miR-5699-3p, hsa-miR-27b-3p, hsa-miR-4285, hsa-miR-1286, hsa-miR-3681-3p,
hsa-miR-665, hsa-miR-34a-3p, hsa-miR-8080, hsa-miR-203a-3p, hsa-miR-297, hsa-miR-4703-3p, hsa-let-7b-3p, hsa-miR-4485-5p, hsa-miR-513a-3p, hsa-miR-452-3p, hsa-miR-4314, hsa-miR-320d, hsa-miR-4430, hsa-miR-126-5p, hsa-miR-6859-5p, hsa-miR-31-5p, hsa-miR-548s, hsa-miR-23b-3p, hsa-miR-4421, hsa-miR-33b-5p, hsa-miR-1229-5p, hsa-miR-6743-5p, hsa-miR-5582-3p, hsa-miR-4781-5p, hsa-miR-4707-3p,
hsa-miR-766-3p, hsa-miR-135a-3p, hsa-miR-106a-3p, hsa-miR-374a-3p, hsa-miR-8061, hsa-miR-375-3p, hsa-miR-100-3p, hsa-miR-3691-5p, hsa-miR-4692, hsa-miR-3622a-3p, hsa-miR-330-3p, hsa-miR-7703, hsa-miR-3175, hsa-miR-320a-3p, hsa-miR-520c-5p, hsa-miR-6738-3p, hsa-miR-6833-3p, hsa-miR-4487, hsa-miR-3611, hsa-miR-548g-5p, hsa-miR-377-5p, hsa-miR-4446-3p, hsa-miR-5739, hsa-miR-152-3p, hsa-miR-1237-3p,
hsa-miR-302f, hsa-miR-6780b-3p, hsa-miR-4269, hsa-miR-21-5p, hsa-miR-135b-3p, hsa-miR-1250-3p, hsa-miR-4777-3p, hsa-miR-576-5p, hsa-miR-6810-5p, hsa-miR-346, hsa-miR-1197, hsa-miR-32-3p, hsa-miR-7106-5p, hsa-miR-139-3p, hsa-miR-6877-3p, hsa-miR-4735-5p, hsa-miR-3680-3p, hsa-miR-363-3p, hsa-miR-6849-3p, hsa-miR-8070, hsa-miR-500a-5p, hsa-miR-515-5p, hsa-miR-6831-5p, hsa-miR-3688-3p, hsa-miR-924,
hsa-miR-3183, hsa-miR-4322, hsa-miR-4729, hsa-miR-889-5p, hsa-miR-6834-3p, hsa-miR-224-5p, hsa-miR-6784-3p, hsa-miR-3689b-3p, hsa-miR-6778-3p, hsa-miR-320b, hsa-miR-200b-3p, hsa-miR-6726-5p, hsa-miR-6854-5p, hsa-miR-298, hsa-miR-6871-5p, hsa-miR-300, hsa-miR-423-3p, hsa-miR-6870-3p, hsa-miR-627-5p, hsa-miR-34b-3p, hsa-miR-299-3p, hsa-miR-301b-3p, hsa-miR-494-3p, hsa-miR-6846-5p, hsa-miR-372-3p,
hsa-miR-1287-5p, hsa-miR-5688, hsa-miR-1270, hsa-miR-4658, hsa-miR-3180-5p, hsa-miR-1587, hsa-miR-623, hsa-miR-183-5p, hsa-miR-6882-5p, hsa-miR-5187-5p, hsa-miR-590-3p, hsa-miR-4799-5p, hsa-miR-605-3p, hsa-miR-4659a-3p, hsa-miR-5694, hsa-miR-3140-3p, hsa-miR-1233-3p, hsa-miR-34a-5p, hsa-miR-8082, hsa-miR-520d-3p, hsa-miR-6799-5p, hsa-miR-5696, hsa-miR-519a-3p, hsa-miR-449b-5p, hsa-miR-6077,
hsa-miR-10b-5p, hsa-miR-3136-3p, hsa-miR-1236-3p, hsa-miR-1273h-5p, hsa-miR-4482-3p, hsa-miR-619-3p, hsa-miR-3190-5p, hsa-miR-526b-5p, hsa-miR-4505, hsa-miR-3646, hsa-miR-519e-3p, hsa-miR-656-3p, hsa-miR-558, hsa-miR-652-3p, hsa-miR-6841-3p, hsa-miR-195-5p, hsa-miR-764, hsa-miR-6779-5p, hsa-miR-3177-5p, hsa-miR-937-5p, hsa-miR-3124-3p, hsa-miR-3922-5p, hsa-miR-8063, hsa-miR-744-3p, hsa-miR-2054,
hsa-miR-766-5p, hsa-miR-6842-3p, hsa-let-7e-5p, hsa-miR-3920, hsa-miR-7160-5p, hsa-miR-4713-5p, hsa-miR-4695-5p, hsa-miR-3660, hsa-miR-4666a-3p, hsa-miR-1185-1-3p, hsa-miR-1251-3p, hsa-miR-6879-5p, hsa-miR-6846-3p, hsa-miR-193b-5p, hsa-miR-4671-5p, hsa-miR-4795-3p, hsa-miR-4301, hsa-miR-708-5p, hsa-miR-6845-3p, hsa-miR-4714-5p, hsa-miR-19a-3p, hsa-miR-3682-5p, hsa-miR-6836-5p, hsa-miR-106a-5p, hsa-miR-4451,
hsa-miR-6773-5p, hsa-miR-302d-5p, hsa-miR-4680-5p, hsa-miR-544a, hsa-miR-4786-3p, hsa-miR-149-5p, hsa-miR-522-5p, hsa-miR-6724-5p, hsa-miR-4723-3p, hsa-miR-6840-3p, hsa-miR-3614-3p, hsa-miR-1909-3p, hsa-miR-3609, hsa-miR-3144-5p, hsa-miR-2681-5p, hsa-miR-6857-5p, hsa-miR-17-5p, hsa-miR-1226-3p, hsa-miR-2113, hsa-miR-6792-3p, hsa-miR-141-5p, hsa-miR-455-3p, hsa-miR-4662a-3p, hsa-miR-7157-3p, hsa-miR-4643,
hsa-let-7i-5p, hsa-miR-6131, hsa-miR-483-3p, hsa-miR-185-5p, hsa-miR-222-5p, hsa-miR-511-5p, hsa-miR-580-5p, hsa-miR-486-3p, hsa-miR-6811-5p, hsa-miR-1207-5p, hsa-miR-4750-3p, hsa-miR-519e-5p, hsa-miR-5196-3p, hsa-miR-214-3p, hsa-miR-6764-5p, hsa-miR-575, hsa-miR-500a-3p, hsa-miR-5700, hsa-miR-7-5p, hsa-miR-1304-3p, hsa-miR-3661, hsa-miR-3187-5p, hsa-miR-6747-3p, hsa-miR-4701-5p, hsa-miR-6860,
hsa-miR-18b-3p, hsa-miR-3131, hsa-miR-186-5p, hsa-miR-4723-5p, hsa-miR-6752-5p, hsa-miR-192-5p, hsa-miR-4778-5p, hsa-miR-4802-3p, hsa-miR-6772-3p, hsa-miR-1296-5p, hsa-miR-582-5p, hsa-miR-93-5p, hsa-miR-512-3p, hsa-miR-216b-3p, hsa-miR-4798-3p, hsa-miR-4774-5p, hsa-miR-3670, hsa-miR-4434, hsa-miR-6788-5p, hsa-miR-1246, hsa-miR-586, hsa-miR-3672, hsa-miR-429, hsa-miR-1228-5p, hsa-miR-6776-5p,
hsa-miR-29a-3p, hsa-miR-339-5p, hsa-miR-6852-5p, hsa-miR-548at-5p, hsa-miR-940, hsa-miR-4649-3p, hsa-miR-939-5p, hsa-miR-1262, hsa-miR-4742-5p, hsa-miR-381-3p, hsa-miR-18a-5p, hsa-miR-3689a-3p, hsa-miR-7151-3p, hsa-miR-519b-3p, hsa-miR-4468, hsa-miR-6754-3p, hsa-miR-1976, hsa-miR-125b-2-3p, hsa-miR-7150, hsa-miR-206, hsa-miR-513b-3p, hsa-miR-1260a, hsa-miR-6516-5p, hsa-miR-4667-3p, hsa-miR-2392,
hsa-miR-539-5p, hsa-miR-7855-5p, hsa-miR-302c-3p, hsa-miR-1304-5p, hsa-miR-5580-3p, hsa-miR-5010-3p, hsa-miR-3160-5p, hsa-miR-5001-3p, hsa-miR-8086, hsa-miR-96-5p, hsa-miR-522-3p, hsa-miR-6748-3p, hsa-miR-199a-5p, hsa-miR-513c-3p, hsa-miR-7-2-3p, hsa-miR-6887-3p, hsa-let-7g-5p, hsa-miR-6734-5p, hsa-miR-938, hsa-miR-1227-3p, hsa-miR-4780, hsa-miR-3148, hsa-miR-34c-3p, hsa-miR-3912-3p, hsa-miR-219b-3p,
hsa-miR-6818-3p, hsa-miR-4533, hsa-miR-125a-3p, hsa-miR-6507-5p, hsa-miR-374b-5p, hsa-miR-6090, hsa-miR-217-5p, hsa-miR-208b-5p, hsa-miR-182-3p, hsa-miR-146a-3p, hsa-miR-7843-3p, hsa-miR-100-5p, hsa-miR-5682, hsa-miR-7159-3p, hsa-miR-765, hsa-miR-4300, hsa-miR-5591-5p, hsa-miR-105-5p, hsa-miR-378a-3p, hsa-miR-6816-3p, hsa-miR-3116, hsa-miR-1193, hsa-miR-548e-5p, hsa-miR-6128, hsa-let-7f-2-3p,
hsa-miR-874-3p, hsa-miR-92a-1-5p, hsa-miR-4312, hsa-miR-197-5p, hsa-miR-2277-5p, hsa-miR-4482-5p, hsa-miR-520h, hsa-miR-147a, hsa-miR-888-5p, hsa-miR-148b-3p, hsa-miR-6079, hsa-miR-130a-3p, hsa-miR-6805-5p, hsa-miR-6766-5p, hsa-miR-3192-3p, hsa-miR-4795-5p, hsa-miR-548al, hsa-let-7d-5p, hsa-miR-6802-3p, hsa-miR-4765, hsa-miR-6791-3p, hsa-miR-6821-5p, hsa-miR-4257, hsa-miR-6875-5p, hsa-miR-1233-5p,
hsa-miR-6165, hsa-miR-5008-5p, hsa-miR-671-5p, hsa-miR-548h-3p, hsa-miR-4740-3p, hsa-miR-10a-5p, hsa-miR-6504-3p, hsa-miR-508-5p, hsa-miR-4772-3p, hsa-miR-6739-5p, hsa-miR-3910, hsa-miR-6787-3p, hsa-miR-20b-5p, hsa-miR-33b-3p, hsa-miR-4725-5p, hsa-miR-133b, hsa-miR-4738-3p, hsa-miR-4709-3p, hsa-miR-4695-3p, hsa-miR-6886-3p, hsa-miR-3163, hsa-miR-20b-3p, hsa-miR-888-3p, hsa-miR-920, hsa-miR-7843-5p,
hsa-miR-4753-5p, hsa-miR-876-5p, hsa-miR-30e-5p, hsa-miR-450a-1-3p, hsa-miR-4646-5p, hsa-miR-6736-5p, hsa-miR-142-3p, hsa-miR-4268, hsa-miR-4279, hsa-miR-6761-5p, hsa-miR-4691-5p, hsa-miR-3177-3p, hsa-miR-4450, hsa-miR-3675-3p, hsa-miR-573, hsa-miR-6722-5p, hsa-miR-1285-3p, hsa-miR-519b-5p, hsa-miR-6769b-3p, hsa-miR-26a-5p, hsa-miR-5590-5p, hsa-miR-1915-3p, hsa-miR-598-3p, hsa-miR-509-3p, hsa-miR-3065-5p,
hsa-miR-4298, hsa-miR-124-3p, hsa-miR-4458, hsa-miR-3137, hsa-miR-4697-5p, hsa-miR-8056, hsa-miR-1321, hsa-miR-3666, hsa-miR-6893-5p, hsa-miR-6735-3p, hsa-miR-6127, hsa-miR-548aw, hsa-miR-16-5p, hsa-miR-7856-5p, hsa-miR-6817-3p, hsa-miR-4724-3p, hsa-miR-526b-3p, hsa-miR-5195-3p, hsa-miR-7976, hsa-miR-4706, hsa-miR-324-5p, hsa-miR-5698, hsa-miR-627-3p, hsa-miR-15b-5p, hsa-miR-1238-3p,
hsa-miR-3133, hsa-miR-4741, hsa-miR-299-5p, hsa-miR-6759-5p, hsa-miR-548f-5p, hsa-miR-4781-3p, hsa-miR-511-3p, hsa-miR-6895-5p, hsa-miR-218-5p, hsa-miR-6769b-5p, hsa-miR-6828-5p, hsa-miR-1294, hsa-miR-942-3p, hsa-miR-129-5p, hsa-miR-30c-1-3p, hsa-miR-2116-3p, hsa-miR-4668-5p, hsa-miR-520a-3p, hsa-miR-4282, hsa-miR-4802-5p, hsa-miR-3164, hsa-miR-326, hsa-miR-499a-5p, hsa-miR-6869-5p, hsa-miR-4722-3p,
hsa-miR-186-3p, hsa-miR-5787, hsa-miR-488-3p, hsa-miR-103a-3p, hsa-miR-371b-5p, hsa-miR-3928-5p, hsa-miR-548aj-3p, hsa-miR-6125, hsa-miR-200c-3p, hsa-miR-621, hsa-miR-208b-3p, hsa-miR-3975, hsa-miR-6737-3p, hsa-miR-202-3p, hsa-miR-6814-5p, hsa-miR-137-3p, hsa-miR-548x-3p, hsa-miR-4793-5p, hsa-miR-6810-3p, hsa-miR-4488, hsa-miR-4283, hsa-miR-4474-3p, hsa-miR-4683, hsa-let-7a-3p, hsa-miR-4655-5p,
hsa-miR-8068, hsa-miR-6763-5p, hsa-miR-193b-3p, hsa-miR-548ah-3p, hsa-miR-144-3p, hsa-miR-211-5p, hsa-miR-302d-3p, hsa-let-7f-1-3p, hsa-miR-1248, hsa-miR-6827-5p, hsa-miR-3671, hsa-miR-133a-3p, hsa-miR-4438, hsa-miR-520b-3p, hsa-miR-222-3p, hsa-miR-6800-5p, hsa-miR-6873-3p, hsa-miR-8485, hsa-miR-25-3p, hsa-miR-4760-5p, hsa-miR-337-3p, hsa-miR-6819-3p, hsa-let-7g-3p, hsa-miR-1202, hsa-miR-580-3p,
hsa-miR-7854-3p, hsa-miR-1-5p, hsa-miR-6885-3p, hsa-miR-2277-3p, hsa-miR-4524b-5p, hsa-miR-4694-5p, hsa-miR-515-3p, hsa-miR-6778-5p, hsa-miR-4685-3p, hsa-miR-1289, hsa-miR-708-3p, hsa-miR-5193, hsa-miR-151b, hsa-miR-199a-3p, hsa-miR-4520-3p, hsa-miR-215-5p, hsa-miR-4500, hsa-miR-374b-3p, hsa-miR-127-5p, hsa-miR-3916, hsa-miR-4641, hsa-miR-301a-3p, hsa-miR-4465, hsa-miR-6734-3p, hsa-miR-3613-5p,
hsa-miR-6514-5p, hsa-miR-302a-3p, hsa-miR-34c-5p, hsa-miR-145-5p, hsa-miR-4635, hsa-miR-4739, hsa-miR-6851-5p, hsa-miR-26b-5p, hsa-miR-2114-5p, hsa-miR-6722-3p, hsa-miR-122-5p, hsa-miR-1291, hsa-miR-758-3p, hsa-miR-1245a, hsa-miR-3925-5p, hsa-miR-22-3p, hsa-miR-542-3p, hsa-miR-3142, hsa-miR-5585-3p, hsa-miR-3130-5p, hsa-miR-6736-3p, hsa-miR-6748-5p, hsa-miR-2110, hsa-miR-548ac, hsa-miR-3194-5p,
hsa-miR-7850-5p, hsa-miR-4768-3p, hsa-miR-338-5p, hsa-miR-204-5p, hsa-miR-4492, hsa-miR-5690, hsa-miR-1237-5p, hsa-miR-6876-5p, hsa-miR-597-3p, hsa-miR-5695, hsa-miR-4263, hsa-miR-550b-3p, hsa-miR-6511a-5p, hsa-miR-199b-5p, hsa-miR-3911, hsa-miR-6760-3p, hsa-miR-1283, hsa-miR-378j, hsa-miR-4516, hsa-miR-769-3p, hsa-miR-589-3p, hsa-miR-181b-5p, hsa-miR-7847-3p, hsa-miR-5006-5p, hsa-miR-4698,
hsa-miR-4662b, hsa-miR-379-5p, hsa-miR-3929, hsa-miR-376c-5p, hsa-miR-3667-3p, hsa-miR-1-3p, hsa-miR-612, hsa-miR-4663, hsa-miR-3606-3p, hsa-miR-4745-5p, hsa-miR-3612, hsa-miR-495-3p, hsa-miR-4675, hsa-miR-4699-3p, hsa-miR-4329, hsa-miR-6835-5p, hsa-miR-4437, hsa-miR-3616-5p, hsa-miR-6756-3p, hsa-miR-548n, hsa-miR-6848-3p, hsa-miR-5692c, hsa-miR-4640-3p, hsa-miR-1305, hsa-miR-6513-3p,
hsa-miR-4271, hsa-miR-1229-3p, hsa-miR-6836-3p, hsa-miR-4756-5p, hsa-miR-29c-3p, hsa-miR-4511, hsa-miR-6790-5p, hsa-miR-6780b-5p, hsa-miR-517-5p, hsa-miR-500b-3p, hsa-miR-16-2-3p, hsa-miR-3926, hsa-miR-5589-5p, hsa-miR-670-3p, hsa-miR-30e-3p, hsa-miR-126-3p, hsa-miR-451b, hsa-miR-3943, hsa-miR-624-3p, hsa-miR-208a-3p
